# MOB1A

Organism: Homo sapiens
Source: miEAA, miRTarBase mature

microRNAs (30):
hsa-miR-548v hsa-miR-4513 hsa-miR-6847-3p hsa-miR-6811-3p hsa-miR-6855-3p hsa-miR-186-5p hsa-miR-641 hsa-miR-128-3p hsa-miR-24-3p hsa-miR-6514-3p hsa-miR-3646 hsa-miR-513a-3p hsa-let-7b-5p hsa-miR-513c-3p hsa-miR-93-5p hsa-miR-5197-3p hsa-miR-6857-3p hsa-miR-3606-3p hsa-miR-181a-5p hsa-miR-3136-5p hsa-miR-1295b-3p hsa-miR-1295a hsa-miR-3682-5p hsa-miR-4284 hsa-miR-4439
hsa-miR-6507-5p hsa-miR-3617-5p hsa-miR-1252-3p hsa-miR-214-5p hsa-miR-564
